Phenotype: abnormal cranial cavity morphology
Species: Mus musculus
Database: Mouse Genome Informatics, Mammalian Phenotype annotations of single-gene genotypes
Description: any anomaly of the space formed within the skull and occupied by the brain, pineal and hypophysis cerebri, parts of the cranial and spinal nerves, blood vessels, meninges and cerebrospinal fluid
Identifier: MP:0030076
Synonyms: abnormal intracranial cavity morphology; abnormal intracranial space morphology
Parent terms: is a abnormal cranium morphology
Child terms with annotated genes: small cranial cavity (1)

Genes whose perturbation gives this phenotype (1):
- Dscam (DS cell adhesion molecule): Dscam<del17>/Dscam<del17> PMID:21904980

Further genes annotated to more specific terms (1):
Mmp14
